Organism: Homo sapiens
Source: miEAA, NPInter mature

microRNAs (3):
- hsa-miR-16-1-3p
- hsa-miR-193b-3p
- hsa-miR-324-3p

microRNA set: CECR5
